Set: PMC4060771-170289.f1.pdf-324-TCF21 TCF21
Species: Homo sapiens
Database: Enrichr library Rummagene transcription factors
Study: PMC4060771
Set type: gene sets mined from supplementary tables of open-access papers
Resource: https://rummagene.com/

Genes (50):
BCAS1 CARNMT1 CD109 CD79A CIAO2A COLEC11 CPA3 CRP DCTN4 DDAH1 DDR2 DIO2 E2F8 FOXF1 GLO1 GPCPD1 HMGA2 HP HPR HPS3 IPO8 ITGAV ITM2C LGALS4 MAT2B
MED14 MPC2 PDCD6 PIGR PLAC8 PRC1 PTP4A1 PYY PYY3 RAB8B RANBP9 RBM18 RSPRY1 SDCBP2 SH3D19 SLC7A5 SSR1 STMN3 TGFBR1 TMEM167A TSPAN1 TSPAN6 UBE2E2 USP38 WWTR1
